Organism: Mus musculus (genes given as human orthologs)
Source: Harmonizome
observed phenotypes of transgenic mice collected from mouse phenotyping studies

## bowed femur
Bowing (abnormal curvature) of the femur. (Human Phenotype Ontology, HP_0002980)
Genes: FGFR3, IL6ST, PHOSPHO1

## pelvic kidney
A developmental defect in which a kidney is located in an abnormal anatomic position within the pelvis. (Human Phenotype Ontology, HP_0000125)
Genes: CYP26A1, FOXD1, NOG

## flat face
Absence of concavity or convexity of the face when viewed in profile. (Human Phenotype Ontology, HP_0012368)
Genes: HAPLN1, HSPG2, VDR

## bifid ureter
Incomplete duplication of the ureter. (Human Phenotype Ontology, HP_0030037)
Genes: BMP4, DLG1, FOXC1, PAX2

## ectopic adenohypophysis
Genes: HESX1

## pancreas fibrosis
Genes: AGTR2, BHLHA15, CYS1, FGF10, PKD1, PKHD1

## ureteral reflux
retrograde movement of urine from the bladder to the kidney (Mammalian Phenotype Ontology, MP_0003590)
Genes: NMNAT2, UPK3A

## pyelonephritis
Genes: APRT, HTR3A, PTGS2, SLC12A1

## absent utricle
absence of the larger of the two sacs in the vestibule (Mammalian Phenotype Ontology, MP_0004369)
Genes: GATA3, HOXA1, LMX1A, PAX2, SHH

## calcified retina
Genes: ABCC6, ENPP1, UBE3B

## epidermal desquamation
shedding of the cuticle of the epidermis in scales or shreds (Mammalian Phenotype Ontology, MP_0001230)
Genes: ABCA12, CHUK, FLG, IL1RN, KRT1, SPINK5

## sparse vibrissae
few and widely spaced stiff hairs that project from the face around the nose of most mammals, and which act as touch receptors (Mammalian Phenotype Ontology, MP_0001283)
Genes: CTNNB1, CTSV, FOXN1, GTF2IRD1, SPINK5, VDR

## phlebitis
A vein disease that is characterized by inflammation of a vein. (Human Disease Ontology, DOID_864)
Genes: TGFB1

## calcified joint
pathologic deposition of calcium salts in the joints (Mammalian Phenotype Ontology, MP_0003200)
Genes: ANKH, BMAL1, ENPP1, PRG4, SMAD3

## podocyte hypertrophy
increase in the bulk size of the modified epithelial cell of the visceral layer of the Bowman capsule in the renal corpuscle, due to cell enlargement (Mammalian Phenotype Ontology, MP_0011871)
Genes: BCL2, NPHS2, RRM2B, WT1

## thin tail
a tail with a smaller diameter than normal (Mammalian Phenotype Ontology, MP_0000589)
Genes: CRH, DLL3, IRS1, RELB

## hairless
Genes: EDA, FOXN1, HR, SOX18, SP6, TICRR

## ectropion
Genes: PLG

## ectopic manchette
abnormal position of the conic array of microtubules that normally invests the posterior nucleus of a spermatid (Mammalian Phenotype Ontology, MP_0009377)
Genes: CLIP1, HOOK1, KRT19, RIMBP3

## bergmeister's papilla
a posterior remnant of the fetal hyaloid artery that arises from the center of the optic disc and consists of a small tuft of fibrous tissue (Mammalian Phenotype Ontology, MP_0012539)
Genes: SEMA3E

## erythroblastosis
presence of erythroblasts in great number in the blood (Mammalian Phenotype Ontology, MP_0005096)
Genes: ANK1, CD59, KLF1, PDGFB, SPTA1, TTC7A

## hypoxemia
An abnormally low level of blood oxygen. (Human Phenotype Ontology, HP_0012418)
Genes: MUC5B

## penis prolapse
inability to withdraw the penis into the prepuce (the fold of skin covering the glans penis), other than a paraphimosis; not to be confused with phimosis (Mammalian Phenotype Ontology, MP_0009105)
Genes: ATP2A2

## detached podocyte
detachment or loss of adhesion of podocyte foot processes from the glomerular basement membrane (GBM); as a consequence, denuded GBM areas at peripheral capillary loops can become foci for adhesions to parietal epithelial cells (glomerular synechiae) and crescent formation, and podocytes and podocyte-specific proteins may be found in the urine (Mammalian Phenotype Ontology, MP_0011869)
Genes: ACTN4

## proteinosis
disordered protein formation and distribution, especially manifested by the accumulation of excess or abnormal proteins in tissues (Mammalian Phenotype Ontology, MP_0010999)
Genes: ADGRF5, CSF2, CSF2RB, NPC1, NPC2

## myopia
A refractive error in which rays of light entering the EYE parallel to the optic axis are brought to a focus in front of the RETINA when accommodation (ACCOMMODATION, OCULAR) is relaxed. This results from an overly curved CORNEA or from the eyeball being too long from front to back. It is also called nearsightedness. (Experimental Factor Ontology, EFO_0003927)
Genes: ADORA2A

## arachnodactyly
Abnormally long and slender fingers (spider fingers). (Human Phenotype Ontology, HP_0001166)
Genes: NPR3

## pancreas lipomatosis
an accumulation of abnormally localized or tumor-like fat in the pancreas (Mammalian Phenotype Ontology, MP_0003338)
Genes: PKD1

## acromegaly
A disease of metabolism that has_material_basis_in excessive growth hormone production which results_in enlargement located_in limb. (Human Disease Ontology, DOID_2449)
Genes: KALRN

## splayed ribs
any deviation from the normal curvature of the ribs such that the ribs are turned outward (Mammalian Phenotype Ontology, MP_0004673)
Genes: DLL3, NPR2, PITX2, PTHLH, TFAP2A


Collection: MPO Gene-Phenotype Associations
